Phenotype: abnormal anxiety-related response
Species: Mus musculus
Database: Mouse Genome Informatics, Mammalian Phenotype annotations of single-gene genotypes
Description: altered emotional response related to anticipation of a non-specific threat
Identifier: MP:0001362
Synonyms: abnormal anxiety response; altered anxiety response
Parent terms: is a abnormal fear/anxiety-related behavior
Child terms with annotated genes: increased anxiety-related response (306); decreased anxiety-related response (452)
Further genes annotated only to more specific terms: 712

Genes whose perturbation gives this phenotype (30):
- Araf (Araf proto-oncogene, serine/threonine kinase): Araf<tm1Mmc>/Araf<tm1Mmc> PMID:8805280; Araf<tm1Mmc>/Y PMID:8805280
- Bace1 (beta-site APP cleaving enzyme 1): Bace1<tm1Cdi>/Bace1<tm1Cdi> PMID:14664815
- Caskin1 (CASK interacting protein 1): Caskin1<tm1.1Tayk>/Caskin1<tm1.1Tayk> PMID:30359304
- Cers1 (ceramide synthase 1): Cers1<tm1.1Kwi>/Cers1<tm1.1Kwi> PMID:23074226
- Clcn6 (chloride channel, voltage-sensitive 6): Clcn6<tm1Tjj>/Clcn6<tm1Tjj> PMID:16950870
- Cplx2 (complexin 2): Cplx2<tm1Bros>/Cplx2<tm1Bros> PMID:12915444
- Crhr1 (corticotropin releasing hormone receptor 1): Crhr1<tm1Klee>/Crhr1<tm1Klee> PMID:11756502
- Cyfip1 (cytoplasmic FMR1 interacting protein 1): Cyfip1<tm1Yhj>/Cyfip1<+> PMID:26474913
- Cyfip2 (cytoplasmic FMR1 interacting protein 2): Cyfip2<tm1(KOMP)Vlcg>/Cyfip2<+> PMID:25432536
- Dlg4 (discs large MAGUK scaffold protein 4): Dlg4<tm2.1Grnt>/Dlg4<tm2.1Grnt> PMID:20952458
- Fgf23 (fibroblast growth factor 23): Fgf23<em1(IMPC)Ccpcz>/Fgf23<em1(IMPC)Ccpcz>
- Fmr1 (fragile X messenger ribonucleoprotein 1): Fmr1<tm1Cgr>/Y PMID:25432536
- Grin1 (glutamate receptor, ionotropic, NMDA1 (zeta 1)): Grin1<tm1Jjwd>/Grin1<+> PMID:24244696
- Grm2 (glutamate receptor, metabotropic 2): Grm2<tm1Ddsc>/Grm2<tm1Ddsc> PMID:15619115
- Grm3 (glutamate receptor, metabotropic 3): Grm3<tm1Ddsc>/Grm3<tm1Ddsc> PMID:15619115
- Hrh3 (histamine receptor H3): Hrh3<tm1Twl>/Hrh3<tm1Twl> PMID:12130692
- Htr2a (5-hydroxytryptamine (serotonin) receptor 2A): Htr2a<tm1Grch>/Htr2a<tm1Grch> PMID:16873667; Htr2a<tm1Grch>/Htr2a<tm2Grch> PMID:16873667
- Olfm2 (olfactomedin 2): Olfm2<tm1.1Sit>/Olfm2<tm1.1Sit> PMID:25218043
- Oxt (oxytocin): Oxt<tm1Wsy>/Oxt<tm1Wsy> PMID:12746288
- Pdyn (prodynorphin): Pdyn<tm1Ute>/Pdyn<tm1Ute> PMID:12843270
- Pedm15: Pedm15/Pedm15<+>
- Pedm29: Pedm29/Pedm29
- Rgsc1770: Rgsc1770/Rgsc1770<+>
- Scube3 (signal peptide, CUB domain, EGF-like 3): Scube3<m1Mhda>/Scube3<m1Mhda> PMID:27815347
- Serpini1 (serine (or cysteine) peptidase inhibitor, clade I, member 1): Serpini1<tm1Dpw>/Serpini1<tm1Dpw> PMID:12837630
- Slc6a4 (solute carrier family 6 (neurotransmitter transporter, serotonin), member 4): Slc6a4<tm1Grch>/Slc6a4<tm1Grch> PMID:14625138
- tmgc10: tmgc10/tmgc10
- tmgc30: tmgc30/tmgc30
- tmgc8: tmgc8/tmgc8
- Usp46 (ubiquitin specific peptidase 46): Usp46<CS>/Usp46<CS> PMID:19465912
